Gene list: Positive Regulation of Vasculature Development (GO:1904018)
Species: Homo sapiens
Database: Enrichr library GO Biological Process 2026
Set type: genes annotated to a Gene Ontology biological process
Resource: http://www.geneontology.org/

Genes (110):
CCR3, IL1B, ITGB1, PDCD6, TMIGD2, LRG1, TGFB1, TNFSF12, STIM1, ZC3H12A, NTRK1, THBS1, NOS3, TEK, GDF2, PIK3R6, SEMA5A, HIPK1, RRAS, ADAM12, RAMP2, PIK3CD, SMOC2, HSPB6, PRKD2,
APLNR, WNT5A, XBP1, CD34, RAPGEF3, ZNF304, F3, SP1, ANXA3, HIF1A, WNK1, RHOB, PAK4, KDR, PDPK1, NINJ1, PLCG1, RTN4, GAB1, CYP1B1, CXCL8, HYAL1, GATA2, ITGAX, EMILIN2,
PRKD1, CXCR3, CD40, PDCL3, HSPB1, GRN, GATA4, CXCL12, BTG1, AGO2, TIE1, AGGF1, IL1A, ADM2, SERPINE1, NODAL, TWIST1, EPHA1, MYDGF, SIRT1, ANGPT4, ANGPTL3, RUNX1, PTGIS, VASH2,
EMC10, CHRNA7, GATA6, HIPK2, HMGA2, ZG16B, JUP, APELA, FLT1, MTDH, EMP2, ISL1, RLN2, ANGPTL4, PRKCA, ECM1, TGFBR1, HK2, VEGFA, CDH5, BRCA1, PRKCB, FGF18, CHI3L1, FGF1,
CXCR4, ITGB8, ETS1, SFRP2, SASH1, FGF2, HMOX1, SPHK1, AQP1, HPSE
